# POU5F1 16518401 CHIPPET MESC MOUSE

Organism: Mus musculus (genes given as human orthologs)
Source: ChEA3, literature ChIP-seq library
Content: genes bound by the factor in one published ChIP-seq study

Putative targets (962):
ABCA4, ABCA7, ABCD4, ABCG8, ABTB3, ACKR4, ACOT9, ACOXL, ACP1, ACP6, ADAM12, ADAM19, ADAM2, ADAMTS2, ADAMTSL4, ADAP2, ADCK1, ADCY5, ADD1, ADGRB1, ADGRE5, ADIPOR2, ADNP, ADRB3, ADSS2,
AEBP2, AFG3L1P, AFG3L2, AGAP1, AGER, AGO1, AGPS, AHR, AIF1, AKAP12, ALOX5AP, ANKMY1, ANKRD6, ANKS1A, ANO6, APLP1, APOD, APOM, APRT, ARHGAP15, ARHGAP23, ARHGAP32, ARHGAP8, ARHGEF18, ARHGEF2,
ARID5B, ARRDC1, ARVCF, ASB14, ASB18, ASB4, ASCC1, ASIC2, ASRGL1, ASS1, ASTN2, ASXL1, ATF4, ATF6, ATOH8, ATP1B2, ATP2B2, ATP6V1B2, ATP6V1C1, ATP8A2, AUH, AUTS2, AVPI1, B3GNT7, BACE1,
BAD, BAG5, BAG6, BAK1, BCAN, BCL9, BLCAP, BLOC1S1, BMI1, BMP7, BMPER, BMPR1B, BNIP2, BNIP3, BRD2, BRI3, BRMS1L, BST1, BTBD9, BUB1, C1QL2, CACNA1D, CADM1, CALCOCO2, CALY,
CAMK1D, CAPN10, CAPZB, CARD14, CARM1, CAVIN2, CBX1, CCNH, CCS, CD63, CD68, CD96, CDA, CDC37L1, CDC42EP2, CDC6, CDH1, CDH3, CDH5, CDH7, CDK5RAP1, CDT1, CDX2, CDYL, CELA3B,
CELF2, CELSR2, CENPV, CERS6, CES1, CFH, CHD1, CHIC2, CHL1, CHMP3, CHRD, CHRDL2, CHST3, CIB1, CIT, CKAP2, CKB, CLASP1, CLCN2, CLDN3, CLDN4, CLIC1, CLNK, CLOCK, CLSTN1,
CLSTN2, CNOT10, CNOT2, CNTFR, COL18A1, COMMD3, COMT, CORIN, CPT1A, CPXM2, CRABP2, CRADD, CRIPTO, CRLF1, CRTAC1, CRYBB1, CSMD1, CSNK2B, CSTF2T, CTH, CTSF, CXCR3, CXXC1, CYC1, DAB1,
DAPK3, DAZAP2, DCAF11, DCBLD1, DDAH2, DDIT4, DERL3, DGCR8, DHCR24, DHCR7, DHRS7, DIDO1, DKK1, DLGAP1, DLGAP3, DLGAP4, DLL1, DMTN, DNAJC13, DNAJC4, DNMT3A, DNMT3L, DOK5, DPM1, DPM2,
DPP6, DPPA5, DRC4, DSCAM, DTNB, DUSP12, DUSP4, DYNLT2, DYSF, E2F5, EBF1, EBI3, ECE2, ECHDC2, ECHS1, EEF1D, EEF2, EFNB3, EGFL6, EGLN3, EHMT1, EIF4E2, EIF4EBP1, EIF4EBP2, EIF4G1,
ELL, ELOVL6, EN1, EN2, ENAH, ENC1, ENO1, EOMES, EPB41L4B, EPB41L5, EPC1, EPHA4, EPHB1, EPHB4, EPHX2, EPN3, ERBB2, ERBB3, ERN1, ESRRB, ESYT1, ETS2, ETV1, ETV5, EXOC7,
EXOSC4, EXT1, EYA1, EYA2, FASN, FBXL17, FBXO15, FBXO25, FBXO36, FBXO9, FCGR3A, FDXR, FGD1, FGD2, FGF17, FGF3, FGF4, FGF5, FGFR1, FKBP2, FKBP4, FKBP8, FLT1, FOXC1, FOXD1,
FOXH1, FOXN2, FOXN3, FREM2, FRMD4B, FRS3, FUS, FYB1, FZD10, FZD5, G6PC3, GABBR1, GABRB2, GADD45G, GAL, GALK1, GALR2, GATA3, GATAD2B, GBF1, GBP1, GBP2, GBX2, GCM1, GCOM1,
GDF5, GFUS, GIMAP3P, GIP, GIT2, GJA1, GJC1, GLIS3, GLO1, GMEB1, GMFG, GNAI2, GNAQ, GNAS, GNAT1, GNB1L, GP1BB, GPA33, GPAA1, GPANK1, GPATCH1, GPC1, GPIHBP1, GPT, GPX4,
GRAP2, GRB7, GRHPR, GRIK3, GRIN2A, GRIN2C, GRM4, GSR, GSTT2, GTF2A1, GTPBP3, GYPA, H2AZ1, H2AZ2, H3-3B, HACD2, HAPLN2, HCST, HDAC5, HDGF, HERC4, HES1, HEXB, HHEX, HIC2,
HINT1, HK2, HMGA2, HNF4G, HNRNPR, HOXB4, HOXB5, HOXB6, HOXB8, HOXB9, HPD, HS2ST1, HS6ST1, HSD17B3, HSD3B7, HSP90AA1, HSPB8, HSPG2, HYAL1, HYAL3, ICOSLG, IFRD2, IFT88, IGF2BP1, IGFBP3,
IGFBP7, IGFBPL1, IGSF3, IKBKE, IL10, IL13, IL17D, IL1RAP, IL6ST, IMMP2L, ING2, INHBB, INSL6, IPMK, IQGAP1, IRAK3, IRX2, ITGA7, ITGB7, ITIH3, ITPR1, JAG1, JAK2, JAM2, JARID2,
JPH2, KANK2, KAT2B, KAT7, KCNH3, KCNK12, KCNK4, KCTD2, KDM3A, KDM4C, KDM5B, KIF21A, KIF3A, KIF3B, KIFC2, KIRREL3, KLC1, KLF13, KLF6, KLHL27, KPNA4, KREMEN1, L3MBTL3, LAMC2, LAMTOR2,
LARS1, LAT, LATS2, LCORL, LDLR, LDLRAP1, LEFTY1, LHX2, LHX5, LIF, LIFR, LIMK2, LMNB1, LMX1B, LOXL1, LPAR6, LPP, LRBA, LRFN1, LRFN5, LRIG1, LRIG3, LRPPRC, LRRC2, LRRN2,
LSAMP, LSM2, LST1, LTA, LTB, LTO1, LY6G6D, LY6G6E, LYZL1, LZIC, MAD1L1, MAF1, MAGI1, MANBA, MAP2K5, MAP3K5, MAP4K1, MAP4K3, MAP4K4, MAPK15, MAPK4, MAPKAP1, MARK2, MARK3, MAST1,
MAST2, MBD1, MBIP, MCL1, MED18, MEIG1, METTL27, MFAP5, MGAT3, MID1, MIF, MIOX, MITF, MKNK1, MKRN1, MMP11, MMP16, MNAT1, MON1B, MORC1, MPDU1, MPV17L, MRPL24, MRPL33, MRPL39,
MRPL58, MS4A10, MSH2, MSH5, MSRB2, MT1A, MTF2, MTMR2, MTMR9, MTTP, MUSTN1, MVK, MYB, MYBL2, MYCBPAP, MYF5, MYF6, MYG1, MYO10, MYO18A, MYOF, NACC1, NANOG, NCAM1, NCAM2,
NCOA1, NDE1, NDUFB3, NDUFS4, NEGR1, NEK3, NEK4, NELFA, NES, NFATC2IP, NFE2L1, NFIB, NFIX, NFKB1, NHLH2, NKX2-1, NKX6-1, NMNAT2, NMUR1, NMUR2, NODAL, NPHP3, NPHS1, NRDC, NRXN1,
NRXN2, NSD2, NTM, NUCLEOLIN, NUDCD3, NUP205, NUP93, NXNL1, OAS3, OCM, OGDH, OGT, OLFM3, ONECUT1, OSBPL9, OSM, OTX2, OXR1, PA2G4, PACRG, PADI1, PADI2, PAK1, PALD1, PALM2AKAP2,
PAM, PAPPA, PARD3, PAWR, PAXIP1, PBX3, PCCB, PCDHA11, PCDHGA7, PCDHGC3, PCK2, PCSK6, PDCL2, PDE4D, PDGFC, PDK4, PDLIM5, PDYN, PECR, PGM2, PGR, PHACTR4, PHC1, PHF10, PHF12,
PI4KA, PIAS4, PIGL, PIK3C3, PIK3CD, PIK3R1, PIPOX, PJA1, PLA1A, PLA2G2C, PLA2G2F, PLAUR, PLCB3, PLCL2, PLEKHA5, PLSCR1, PLVAP, PLXNA2, PLXNA4, PML, PNPT1, POLD1, POLR1E, POLR1F, POLR2A,
POLR2E, POLR3B, POR, POU5F1, POU6F1, POU6F2, PPARGC1A, PPFIA2, PPFIBP2, PPHLN1, PPIA, PPM1A, PPP1CC, PPP1R16A, PPP2CB, PPP2R2D, PPP2R5C, PRCC, PRDX5, PRKCA, PRKCB, PRKCD, PRKCI, PRKG1, PRKN,
PRMT8, PRODH2, PRRC2A, PSMC2, PSMD12, PSMD2, PSMD7, PSME1, PSME2, PSME4, PSORS1C2, PTCH1, PTGES, PTPRJ, PUM1, PYCR2, PYCR3, PYY, QTMAN, RAB19, RAB29, RAB2B, RABEP2, RABIF, RAD50,
RALB, RALGPS2, RANBP1, RANBP17, RAP1GAP, RAPGEF1, RARA, RARG, RB1, RBKS, RBL1, RBM14, RBM17, RBM4, RBMS3, RBP7, RBPMS, RBSN, RCOR2, RDH10, REST, RFNG, RFX4, RGS17, RHBDD2,
RHBG, RHOT1, RHOU, RHPN2, RIF1, RIOK1, RIT2, RLIM, RLN1, RNF135, RNF31, ROR2, RPAP1, RPE, RPE65, RPIA, RPL14, RPL36, RPN2, RRAGD, RSPO3, RUFY1, RYBP, RYR1, SALL1,
SALL2, SAMD7, SAP18, SAP30BP, SAT1, SAT2, SBF1, SCAF11, SCARB1, SCN3B, SDF2, SDK1, SDSL, SEC11C, SEC14L1, SEC24A, SEC61G, SEMA3B, SEMA4B, SEMA5B, SEMA6D, SENP2, SERTAD2, SESN2, SEZ6,
SFXN5, SGK1, SGSM1, SHBG, SHH, SHROOM3, SIPA1L1, SIRT1, SIX1, SIX4, SKAP2, SKIL, SKP1, SLC12A9, SLC16A9, SLC19A3, SLC1A7, SLC22A12, SLC23A2, SLC25A37, SLC25A5, SLC26A5, SLC27A1, SLC27A4, SLC2A2,
SLC2A3, SLC35B4, SLC35F4, SLC35F5, SLC37A3, SLC38A3, SLC41A2, SLC45A1, SLC7A3, SLC9A9, SLIT1, SLIT3, SMAD7, SMARCA4, SMARCAD1, SMARCB1, SMOC2, SMPD2, SNAI1, SNX11, SOCS2, SORCS1, SOX11, SOX15, SOX2,
SPAG6, SPAG9, SPATS2, SPC24, SPEN, SPIB, SPIRE1, SPOCK2, SPRY2, SPRY4, SRGAP2, SRP54, SRRT, SSR2, SST, ST3GAL1, ST6GALNAC3, ST6GALNAC4, ST7, STAG1, STARD13, STK17B, STOML1, STRBP, STX11,
STX1B, STX4, SULF1, SULF2, SUMF1, SUMO3, SUPT6H, SUV39H2, SUZ12, SYK, SYT11, SYT13, SYT9, SYTL3, TAF12, TAF3, TAL2, TARS2, TAT, TBC1D8, TBCA, TBL1X, TBX1, TBX3, TBXT,
TCEA3, TCF19, TCF3, TCF7, TCL1A, TCP11, TDH, TEAD1, TENM2, TENM4, TERF2IP, TESMIN, TEX11, TEX15, TFEB, TFRC, TGFA, TGFBR3, THPO, THSD1, TIAM1, TIPARP, TJP2, TKT, TLE1,
TLE3, TLE4, TMEM17, TMEM26, TNFAIP6, TNFRSF19, TNFRSF1B, TNFRSF8, TNFSF11, TNFSF12, TNFSF13, TNK2, TNPO3, TNR, TOB1, TOP1, TOP1MT, TOP2A, TOR1B, TOX, TP53, TRH, TRIM24, TRIM7, TRIP12,
TRIP6, TRUB2, TSPAN11, TTC14, TTF1, TUBGCP2, TULP4, TXNRD2, TYRO3, UBB, UBE2G2, UBE2H, UBE2L3, UBE4B, UBQLN4, UBXN10, UCK2, UHRF2, UNC5C, UNC5CL, UNK, UPP1, UPP2, UQCRB, USP27X,
USP7, VARS2, VAV2, VCAN, VEGFB, VEZF1, VPS28, VRK1, VTI1A, WDFY3, WDR11, WDR5, WWOX, WWP2, XPO7, XRCC1, YES1, ZBTB24, ZBTB7A, ZC3HAV1, ZDHHC6, ZDHHC8, ZFHX3, ZFP36L1, ZFP41,
ZFP64, ZFP82, ZFPM2, ZFTRAF1, ZFYVE21, ZFYVE27, ZIC3, ZMAT4, ZMIZ1, ZMYND8, ZNF106, ZNF638
